Organism: Aspergillus nidulans FGSC A4
Source: Gene Ontology annotations
Aspect: molecular function
Evidence codes: IEA electronic annotation

Genes annotated directly (1):
- ANIA_04584: enables, IEA

GO term: D-aminoacyl-tRNA deacylase activity
Catalysis of the reaction: a D-aminoacyl-tRNA + H2O = a D-alpha-amino acid + a tRNA + H+.  Removal of a D-amino acid from a charged tRNA.
Identifier: GO:0051499
Parent terms: is a aminoacyl-tRNA deacylase activity
Child terms with annotated genes: D-tyrosyl-tRNA(Tyr) deacylase activity (1)
